# 5q- syndrome

Organism: Homo sapiens
Source: Enrichr library Rare Diseases AutoRIF ARCHS4 Predictions
Set type: genes associated with a disease
Resource: https://amp.pharm.mssm.edu/geneshot/

Genes (200):
PBX2, TRIM25, VAV1, APH1A, NRROS, RELB, CD4, NOD2, LCP1, ISY1-RAB43, UBALD2, HLA-B, ADGRE5, NADK, CYTH4, IL4R, KLF13, OSCAR, GRN, EFHD2, NCF1, MGAT1, NINJ1, FGR, SMCR8,
CYBA, ZC3H12A, PLEKHO2, CHST11, PRMT2IP, LAPTM5, RNF19B, GRK6, TNFRSF14, CCDC71, HCK, DOK3, PIM3, CRTC2, STXBP2, ELF4, ZNF710, GPSM3, DCAF15, SIGLEC9, STAT5A, CSF2RB, DOCK8, VASP, EHD1,
U2AF2, MYO1G, ARHGAP4, ARAP1, DNM2, PPM1M, TLR2, ADCY7, XAB2, UNC93B1, ITGAX, HCLS1, ARHGEF2, ARHGAP45, CORO1A, STK40, SBNO2, SIPA1, EML3, APOBR, HLA-A, NLRC5, TMC6, PPP6R1, MCL1,
SUN2, LILRB3, RHOG, LILRB2, FURIN, ARHGEF1, NCF2, TNFRSF1B, SLC15A3, GNAI2, PTPN1, MBD2, ELL, SF1, RAPGEF1, TBXAS1, SP1, EMILIN2, PIK3AP1, TYK2, SYK, MAP3K3, UNC13D, DENND4B, PIK3R5,
TAP1, AP5B1, LGALS9, STAT6, CMTR1, BTK, NBEAL2, TRAPPC10, CD53, PARVG, PRKCD, EHBP1L1, STX11, ARHGAP30, APBB1IP, TGFB1, CLASRP, GRAMD1A, RAB35, IL17RA, RPS6KA1, BCL3, WDR81, WIPF1, TNFAIP2,
PLEKHO1, ADAM8, NUP210, NFKB1, RIN3, PTK2B, ACTR2, TICAM1, FMNL1, LSP1, NOP53, WAS, RELT, CTSS, TRAF1, NFKBIE, LYN, NFKB2, RASSF5, PPP1R18, RP11-488L18.4, GMIP, NCKAP1L, ARRB2, CCR1,
SART1, AMPD3, ANXA11, PILRA, IL10RA, GATAD2A, PTPN6, FERMT3, SH3BP1, THEMIS2, MSN, IKZF1, PIK3CD, IRF5, SLC43A3, TYMP, SEPTIN9, PLCB2, ABCC1, CSK, TCIRG1, ALOX5, SHKBP1, AOAH, ANAPC2,
UPF1, STAT5B, OGFR, CTDSP1, GRK2, ARHGAP27, HK3, SZRD1, LCP2, TATDN2, MAPKAPK2, TNIP1, MYO9B, FBRS, MPEG1, SPI1, NCF4, CTSZ, CREG1, TBC1D2B, SMAP2, DOCK2, TLN1, CYTH1, MAN2B1
